# RELUTRIGINE

Organism: Homo sapiens
Source: DGIdb

Targets (4):
- SCN1A (sodium voltage-gated channel alpha subunit 1): inhibitor; GuideToPharmacology
- SCN2A (sodium voltage-gated channel alpha subunit 2): inhibitor; GuideToPharmacology
- SCN5A (sodium voltage-gated channel alpha subunit 5): inhibitor; GuideToPharmacology
- SCN8A (sodium voltage-gated channel alpha subunit 8): inhibitor; GuideToPharmacology
